Gene list: Peptidase M28
Species: Homo sapiens
Database: Harmonizome dataset InterPro Predicted Protein Domain Annotations
Link: https://www.ebi.ac.uk/interpro/entry/IPR007484
Set type: protein domain
Association: protein-protein domain associations by sequence similarity to domain signatures
Measurement: association by computational motif search

Genes (12):
TFR2, TFRC, QPCT, NAALADL2, NAALADL1, CPQ, NCLN, ERMP1, NAALAD2, FOLH1B, FOLH1, QPCTL
